# dorsal margin photoreceptor cell R8

Organism: Drosophila melanogaster
Source: Alliance of Genome Resources curated wild-type expression

R8 photoreceptor of the dorsal rim area of the retina. It expresses the UV-detecting Rhodopsin 3 and extends to medulla layer M6, where it synapses to Dm-DRA2 (Sancer et al., 2019). In expression and morphology it is more similar to R7 cells than other R8 cells (Sancer et al., 2019).

Genes expressed here (4):
- hth (homothorax): (pharate adult stage P15(i), in situ reporter) PMID:14636555; (pupal stage P7, immunohistochemistry) PMID:14636555; 34 more
- Rh3 (Rhodopsin 3): (adult stage, in situ reporter) PMID:31939737; (adult stage, in situ reporter) PMID:1913776; 1 more
- Rh4 (Rhodopsin 4): (adult stage, in situ reporter) PMID:24782245
- Rh6 (Rhodopsin 6): (adult stage, in situ reporter) PMID:24782245

Identifier: FBbt:00004209
Synonyms: DRA R8; R8-DRA; R8d
Parent terms: is a dorsal margin photoreceptor cell; is a photoreceptor cell R8
